Organism: Homo sapiens
Source: Human Phenotype Ontology gene annotations (part 3 of 3)
Further genes annotated only to more specific terms: 373

Genes with this phenotype in their diseases, continued:
- PPP1R13L: arrhythmogenic cardiomyopathy with variable ectodermal abnormalities (OMIM:620519, 5/11)
- PRDM13: cerebellar dysfunction, impaired intellectual development, and hypogonadotropic hypogonadism (OMIM:619761, 2/3); pontocerebellar hypoplasia, IIA 17 (OMIM:619909, 6/6)
- PREPL: myasthenic syndrome, congenital, 22 (OMIM:616224)
- PRKRA: Dystonia 16 (ORPHA:210571, occasional); dystonia 16 (OMIM:612067)
- PRPH2 (peripherin 2): Leber congenital amaurosis (ORPHA:65, occasional)
- PRPS1: Charcot-Marie-Tooth disease X-linked recessive 5 (OMIM:311070); Lethal ataxia with deafness and optic atrophy (ORPHA:1187, frequent); phosphoribosylpyrophosphate synthetase superactivity (OMIM:300661)
- PRR12: neuroocular syndrome 1 (OMIM:619539, 3/3)
- PRX: Charcot-Marie-Tooth disease type 4F (OMIM:614895); Charcot-Marie-Tooth disease type 3 (OMIM:145900, 1/1)
- PSMB1: neurodevelopmental disorder with microcephaly, hypotonia, and absent language (OMIM:620038, 2/2)
- PSMC3: Ebstein-Bezieau neurodevelopmental syndrome (OMIM:621539, 15/19)
- PSMD12: Stankiewicz-Isidor syndrome (OMIM:617516, 2/4)
- PSMG2: proteasome-associated autoinflammatory syndrome 4 (OMIM:619183, 1/1)
- PTBP1: STAD syndrome (OMIM:621495, 1/1)
- PTCH1: basal cell nevus syndrome 1 (OMIM:109400)
- PTEN: Macrocephaly-intellectual disability-autism syndrome (ORPHA:210548, frequent); Juvenile polyposis of infancy (ORPHA:79076, occasional)
- PTH1R: Eiken syndrome (OMIM:600002, 1/1)
- PTPMT1: neurodevelopmental disorder with ataxia and brain abnormalities (OMIM:621199, 1/1)
- PTPRQ: autosomal recessive nonsyndromic hearing loss 84A (OMIM:613391)
- PTRH2: neurologic, endocrine, and pancreatic disease, multisystem, infantile-onset 1 (OMIM:616263, 2/2); Infantile multisystem neurologic-endocrine-pancreatic disease (ORPHA:456312, very frequent)
- PTS: 6-pyruvoyl-tetrahydropterin synthase deficiency (ORPHA:13, occasional)
- PURA: Severe neonatal hypotonia-seizures-encephalopathy syndrome due to 5q31.3 microdeletion (ORPHA:314655, frequent)
- PUS7: intellectual developmental disorder with abnormal behavior, microcephaly, and short stature (OMIM:618342, 3/6)
- PWAR1: Prader-Willi syndrome (OMIM:176270, very frequent)
- PWRN1: Prader-Willi syndrome (OMIM:176270, very frequent)
- PYCR1: autosomal recessive cutis laxa type 2B (OMIM:612940, 6/6)
- PYGL: Glycogen storage disease due to liver glycogen phosphorylase deficiency (ORPHA:369, occasional)
- QRICH1: Ververi-Brady syndrome 1 (OMIM:617982, 4/5)
- RAC1: Microcephaly-corpus callosum and cerebellar vermis hypoplasia-facial dysmorphism-intellectual disability syndrome (ORPHA:500159, frequent)
- RAI1 (retinoic acid induced 1): Smith-Magenis syndrome (OMIM:182290, 1/2)
- RALGAPA1: neurodevelopmental disorder with hypotonia, neonatal respiratory insufficiency, and thermodysregulation (OMIM:618797, 4/4)
- RAP1B: thrombocytopenia 11 with multiple congenital anomalies and dysmorphic facies (OMIM:620654, 3/5)
- RAP1GDS1: Alfadhel syndrome (OMIM:620655, 5/5)
- RARS1: leukodystrophy, hypomyelinating, 9 (OMIM:616140, 1/4)
- RBM8A: thrombocytopenia-absent radius syndrome (OMIM:274000)
- RBSN: Kariminejad neurodevelopmental syndrome (OMIM:620937, 2/2)
- RCC1: infection-induced acute-onset axonal neuropathy (OMIM:621333, 3/24)
- RD3: Leber congenital amaurosis (ORPHA:65, occasional)
- RDH12: Leber congenital amaurosis (ORPHA:65, occasional)
- RECQL4: Baller-Gerold syndrome (OMIM:218600, 1/6)
- REPS1: neurodegeneration with brain iron accumulation 7 (OMIM:617916, 1/2)
- REV3L: Moebius syndrome (ORPHA:570, frequent)
- RFX7: intellectual developmental disorder, autosomal dominant 71, with behavioral abnormalities (OMIM:620330, 11/13)
- RIPK4: CHAND syndrome (ORPHA:1401)
- RMP64: anauxetic dysplasia 3 (OMIM:618853, 4/5)
- RNF125 (ring finger protein 125): Tenorio syndrome (OMIM:616260, 1/6)
- RNF170: spastic paraplegia 85, autosomal recessive (OMIM:619686, 5/9)
- RNF220: leukodystrophy, hypomyelinating, 23, with ataxia, deafness, liver dysfunction, and dilated cardiomyopathy (OMIM:619688, 5/9)
- RNU2-2: developmental and epileptic encephalopathy 119 (OMIM:621304, 7/8)
- RNU4-2: neurodevelopmental disorder with hypotonia, brain anomalies, distinctive facies, and absent language (OMIM:620851, 11/11)
- RORA: intellectual developmental disorder with or without epilepsy or cerebellar ataxia (OMIM:618060)
- RPE65: Leber congenital amaurosis (ORPHA:65, occasional)
- RPGRIP1: Leber congenital amaurosis (ORPHA:65, occasional)
- RPS23: brachycephaly, trichomegaly, and developmental delay (OMIM:617412, 1/2)
- RPS6KA3: intellectual developmental disorder, X-linked 19 (OMIM:300844, 1/6)
- RRAS2 (RAS related 2): noonan syndrome 12 (OMIM:618624, 2/9)
- RSPRY1: Progressive spondyloepimetaphyseal dysplasia-short stature-short fourth metatarsals-intellectual disability syndrome (ORPHA:457395, very frequent); progressive spondyloepimetaphyseal dysplasia-short stature-short fourth metatarsals-intellectual disability syndrome (OMIM:616723, 5/5)
- RSRC1: intellectual developmental disorder, autosomal recessive 70 (OMIM:618402, 5/5)
- RTL1: Temple syndrome due to maternal uniparental disomy of chromosome 14 (ORPHA:96184, very frequent); Temple syndrome due to paternal 14q32.2 hypomethylation (ORPHA:254531, very frequent); Temple syndrome due to paternal 14q32.2 microdeletion (ORPHA:254525, very frequent)
- RTN2: neuronopathy, distal hereditary motor, autosomal recessive 11, with spasticity (OMIM:620854, 2/2)
- RUBCN: autosomal recessive spinocerebellar ataxia 15 (OMIM:615705, 5/5)
- RUSC2 (RUN and SH3 domain containing 2): intellectual developmental disorder, autosomal recessive 61 (OMIM:617773, 1/3)
- RYR1: Central core disease (ORPHA:597, frequent); congenital multicore myopathy with external ophthalmoplegia (OMIM:255320, 1/1); Congenital multicore myopathy with external ophthalmoplegia (ORPHA:98905, frequent); 5 more
- SAMD9: MIRAGE syndrome (OMIM:617053)
- SARDH: Sarcosinemia (ORPHA:3129, occasional)
- SATB1: developmental delay with dysmorphic facies and dental anomalies (OMIM:619228, 34/37); KOHLSCHUTTER-TONZ SYNDROME-LIKE (OMIM:619229, 21/23)
- SBF2: Charcot-Marie-Tooth disease type 4B2 (ORPHA:99956, occasional)
- SCN11A: hereditary sensory and autonomic neuropathy type 7 (OMIM:615548, 2/2)
- SCN1A: developmental and epileptic encephalopathy, 6A (OMIM:607208)
- SCN4A: congenital myasthenic syndrome 16 (OMIM:614198, 1/1); congenital myopathy 22A, classic (OMIM:620351, 4/5); congenital myopathy 22B (OMIM:620369, 4/10)
- SCN8A: developmental and epileptic encephalopathy, 13 (OMIM:614558, 6/7)
- SCO1: mitochondrial complex IV deficiency, nuclear type 1 (OMIM:220110)
- SCO2: Autosomal recessive axonal Charcot-Marie-Tooth disease due to copper metabolism defect (ORPHA:521411, frequent); mitochondrial complex IV deficiency, nuclear type 1 (OMIM:220110)
- SCYL1: acute infantile liver failure-cerebellar ataxia-peripheral sensory motor neuropathy syndrome (OMIM:616719, 1/3)
- SDHA: Isolated succinate-CoQ reductase deficiency (ORPHA:3208, frequent)
- SDHAF1: Isolated succinate-CoQ reductase deficiency (ORPHA:3208, frequent)
- SDHB: Isolated succinate-CoQ reductase deficiency (ORPHA:3208, frequent)
- SDHD: Isolated succinate-CoQ reductase deficiency (ORPHA:3208, frequent)
- SEL1L: progressive ataxia absent speech neurodevelopmental disorder with poor growth and dysmorphic facies (OMIM:621067, 1/1)
- SELENOI: spastic paraplegia 81, autosomal recessive (OMIM:618768, 4/4)
- SELENON (selenoprotein N): rigid spine muscular dystrophy 1 (OMIM:602771, 5/17); Congenital fiber-type disproportion myopathy (ORPHA:2020, frequent)
- SEPSECS: Pontocerebellar hypoplasia type 2 (ORPHA:2524, frequent)
- SERPINF1: osteogenesis imperfecta type 6 (OMIM:613982, 4/4)
- SETBP1: intellectual developmental disorder, autosomal dominant 29 (OMIM:616078, 33/34)
- SETD1A: neurodevelopmental disorder with speech impairment and dysmorphic facies (OMIM:619056, 13/14)
- SGMS2: calvarial doughnut lesions-bone fragility syndrome (OMIM:126550, very rare)
- SH2B1: Proximal 16p11.2 microdeletion syndrome (ORPHA:261197, frequent)
- SH3PXD2B: Frank-Ter Haar syndrome (OMIM:249420, 12/13)
- SH3TC2: Charcot-Marie-Tooth disease type 4C (OMIM:601596)
- SHANK3: Phelan-McDermid syndrome (OMIM:606232)
- SIAH1: Buratti-Harel syndrome (OMIM:619314, 4/5)
- SIM1 (SIM bHLH transcription factor 1): SIM1-related Prader-Willi-like syndrome (ORPHA:398079, very frequent)
- SIN3A: chromosome 15q24 deletion syndrome (OMIM:613406, 15/32)
- SLC12A2: hearing loss, autosomal dominant 78 (OMIM:619081, 2/8)
- SLC12A6: Charcot-Marie-Tooth disease, axonal, IIa 2II (OMIM:620068, 3/3); agenesis of the corpus callosum with peripheral neuropathy (OMIM:218000)
- SLC1A3: episodic ataxia type 6 (OMIM:612656)
- SLC1A4: Spastic tetraplegia-thin corpus callosum-progressive postnatal microcephaly syndrome (ORPHA:447997, frequent)
- SLC25A1: myasthenic syndrome, congenital, 23, presynaptic (OMIM:618197)
- SLC25A15: ornithine translocase deficiency (OMIM:238970, 1/2)
- SLC25A42 (solute carrier family 25 member 42): metabolic crises, recurrent, with variable encephalomyopathic features and neurologic regression (OMIM:618416, 1/1)
- SLC25A46: Pontocerebellar hypoplasia type 1 (ORPHA:2254, very frequent)
- SLC32A1 (solute carrier family 32 member 1): developmental and epileptic encephalopathy 114 (OMIM:620774, 4/4)
- SLC37A4: Glycogen storage disease due to glucose-6-phosphatase deficiency type Ib (ORPHA:79259, frequent)
- SLC39A13: Ehlers-Danlos syndrome, spondylodysplastic type, 3 (OMIM:612350, 3/6)
- SLC5A7: congenital myasthenic syndrome 20 (OMIM:617143, 5/5)
- SLC6A1: Proximal 3p25.3 microdeletion syndrome (ORPHA:435638, very frequent)
- SLC6A11: Proximal 3p25.3 microdeletion syndrome (ORPHA:435638, very frequent)
- SLC6A8: creatine transporter deficiency (OMIM:300352)
- SLC9A1: Lichtenstein-Knorr syndrome (OMIM:616291, 3/3)
- SMARCAL1: Schimke immuno-osseous dysplasia (OMIM:242900)
- SMC5: Atelis syndrome 2 (OMIM:620185, 2/4)
- SMPD1: Infantile neurovisceral acid sphingomyelinase deficiency (ORPHA:77292, frequent)
- SNHG14: Prader-Willi syndrome (OMIM:176270, very frequent)
- SNORD115-1: Prader-Willi syndrome (OMIM:176270, very frequent)
- SNORD116-1: Prader-Willi syndrome (OMIM:176270, very frequent)
- SNUPN: muscular dystrophy, limb-girdle, autosomal recessive 29 (OMIM:620793, 15/18)
- SOX5: Developmental and speech delay due to SOX5 deficiency (ORPHA:313892, obligate)
- SP7: osteogenesis imperfecta type 12 (OMIM:613849, 1/1)
- SPART: Autosomal recessive spastic paraplegia type 20 (ORPHA:101000, frequent); Troyer syndrome (OMIM:275900, 2/2)
- SPATA7: Leber congenital amaurosis (ORPHA:65, occasional)
- SPEG: myopathy, centronuclear, 5 (OMIM:615959, 3/3); Autosomal recessive centronuclear myopathy (ORPHA:169186, frequent)
- SPEN (spen family transcriptional repressor): Radio-Tartaglia syndrome (OMIM:619312, 8/32)
- SPG21: mast syndrome (OMIM:248900, 10/11)
- SPOP: neurodevelopmental disorder with microcephaly and dysmorphic facies (OMIM:618828, 2/2); Nabais Sa-de Vries Syndrome, Type 2 (OMIM:618829, 5/5)
- SPR: Dopa-responsive dystonia due to sepiapterin reductase deficiency (ORPHA:70594, frequent)
- SPRED1: Legius syndrome (ORPHA:137605, very rare)
- SPTAN1: neuronopathy, distal hereditary motor, autosomal dominant 11 (OMIM:620528, 1/1); DEVELOPMENTAL DELAY WITH OR WITHOUT EPILEPSY (OMIM:620540, 10/16)
- SPTBN1: developmental delay, impaired speech, and behavioral abnormalities (OMIM:619475, 23/27)
- SPTBN2 (spectrin beta, non-erythrocytic 2): autosomal recessive spinocerebellar ataxia 14 (OMIM:615386, 3/3)
- SPTBN4: neurodevelopmental disorder with hypotonia, neuropathy, and deafness (OMIM:617519, 1/1)
- SRD5A3: SRD5A3-congenital disorder of glycosylation (OMIM:612379, 7/7); Kahrizi syndrome (OMIM:612713, 3/3)
- SRPK3: intellectual developmental disorder, X-linked 114 (OMIM:301134, 5/6)
- SRSF1: neurodevelopmental disorder with dysmorphic facies and behavioral abnormalities (OMIM:620489, 13/17)
- STAC3 (SH3 and cysteine rich domain 3): Bailey-Bloch congenital myopathy (OMIM:255995, 2/2); Native American myopathy (ORPHA:168572, frequent)
- STAT3: Isolated permanent neonatal diabetes mellitus (ORPHA:99885, frequent)
- STS: Recessive X-linked ichthyosis (ORPHA:461, occasional)
- STT3A: congenital disorder of glycosylation, type Iw, autosomal dominant (OMIM:619714, 9/13)
- STXBP1: 9q33.3q34.11 microdeletion syndrome (ORPHA:495818, very frequent)
- SUCLA2: mitochondrial DNA depletion syndrome, encephalomyopathic form with methylmalonic aciduria (OMIM:612073, 12/12)
- SUCLG1: mitochondrial DNA depletion syndrome 9 (OMIM:245400, 1/1)
- SUPT7L: FISCHER-ZIRNSAK PROGEROID SYNDROME (OMIM:621130, 1/1)
- SURF1: mitochondrial complex IV deficiency, nuclear type 1 (OMIM:220110)
- SVBP: neurodevelopmental disorder with ataxia, hypotonia, and microcephaly (OMIM:618569, 6/8)
- SYNE1 (spectrin repeat containing nuclear envelope protein 1): Autosomal recessive myogenic arthrogryposis multiplex congenita (ORPHA:319332, very frequent); Autosomal recessive ataxia, Beauce type (ORPHA:88644, frequent)
- SYNGAP1: intellectual developmental disorder, autosomal dominant 5 (OMIM:612621, 3/3)
- SYT1: Infantile hypotonia-oculomotor anomalies-hyperkinetic movements-developmental delay syndrome (ORPHA:522077, very frequent)
- SYT2: congenital myasthenic syndrome 7 (OMIM:616040, 1/10)
- TACO1: mitochondrial complex IV deficiency, nuclear type 1 (OMIM:220110)
- TAFAZZIN: Barth syndrome (OMIM:302060, 1/1)
- TANC2: intellectual developmental disorder with autistic features and language delay, with or without seizures (OMIM:618906, 13/19)
- TANGO2: recurrent metabolic encephalomyopathic crises-rhabdomyolysis-cardiac arrhythmia-intellectual disability syndrome (OMIM:616878, 1/1)
- TAOK1: developmental delay with or without intellectual impairment or behavioral abnormalities (OMIM:619575, 6/8)
- TBCB: neurodevelopmental disorder with behavioral abnormalities and childhood-onset spastic paraplegia (OMIM:621382, 8/9)
- TBCK (TBC1 domain containing kinase): hypotonia, infantile, with psychomotor retardation and characteristic facies 3 (OMIM:616900, 34/35)
- TBK1: autoinflammation with arthritis and vasculitis (OMIM:620880, 1/1)
- TCF20: developmental delay with variable intellectual impairment and behavioral abnormalities (OMIM:618430, 2/2)
- TCF4: Pitt-Hopkins syndrome (OMIM:610954)
- TENT5A: osteogenesis imperfecta, type 18 (OMIM:617952)
- TH (tyrosine hydroxylase): TH-deficient dopa-responsive dystonia (OMIM:605407); Autosomal recessive dopa-responsive dystonia (ORPHA:101150, frequent)
- THG1L: spinocerebellar ataxia, autosomal recessive 28 (OMIM:618800, 5/5)
- TKFC (triokinase and FMN cyclase): triokinase and FMN cyclase deficiency syndrome (OMIM:618805)
- TLK2: intellectual developmental disorder, autosomal dominant 57 (OMIM:618050, 2/2)
- TMCO1: craniofacial dysmorphism, skeletal anomalies, and impaired intellectual development 1 (OMIM:213980)
- TMEM107: orofaciodigital syndrome 16 (OMIM:617563, 1/1)
- TMEM147: neurodevelopmental disorder with facial dysmorphism, absent language, and pseudo-pelger-huet anomaly (OMIM:620075, 23/23)
- TMEM222 (transmembrane protein 222): neurodevelopmental disorder with motor and speech delay and behavioral abnormalities (OMIM:619470, 17/17)
- TMEM38B: osteogenesis imperfecta type 14 (OMIM:615066, 2/8)
- TMEM94: intellectual developmental disorder with cardiac defects and dysmorphic facies (OMIM:618316, 9/10)
- TNFRSF11A: autosomal recessive osteopetrosis 7 (OMIM:612301)
- TNFRSF11B: juvenile Paget disease (OMIM:239000, occasional)
- TNNC2: congenital myopathy 15 (OMIM:620161, 3/4)
- TNNT1: nemaline myopathy 5C, autosomal dominant (OMIM:620389, 1/2); Amish nemaline myopathy (ORPHA:98902, frequent)
- TNPO3: autosomal dominant limb-girdle muscular dystrophy type 1F (OMIM:608423, 5/32)
- TNR: neurodevelopmental disorder, nonprogressive, with spasticity and transient opisthotonus (OMIM:619653, 13/13)
- TOR1A: early-onset generalized limb-onset dystonia (OMIM:128100, 1/1)
- TPM2: congenital myopathy 23 (OMIM:609285, 1/1); Cap myopathy (ORPHA:171881, frequent); Congenital fiber-type disproportion myopathy (ORPHA:2020, frequent); 1 more
- TPM3: congenital myopathy 4B, autosomal recessive (OMIM:609284); Intermediate nemaline myopathy (ORPHA:171433, frequent); Cap myopathy (ORPHA:171881, frequent); 2 more
- TRAF7: cardiac, facial, and digital anomalies with developmental delay (OMIM:618164, 34/47)
- TRIO: intellectual developmental disorder, autosomal dominant 44, with microcephaly (OMIM:617061, 4/4)
- TRIP11: Odontochondrodysplasia 1 (OMIM:184260)
- TRIP12: Clark-Baraitser syndrome (OMIM:617752, 7/8)
- TRIP4: congenital muscular dystrophy-respiratory failure-skin abnormalities-joint hyperlaxity syndrome (OMIM:617066, 4/4); Congenital muscular dystrophy-respiratory failure-skin abnormalities-joint hyperlaxity syndrome (ORPHA:486815, frequent)
- TRMT1: intellectual developmental disorder, autosomal recessive 68 (OMIM:618302, 1/4)
- TRMT10A: microcephaly, short stature, and impaired glucose metabolism 1 (OMIM:616033)
- TRPV4: scapuloperoneal spinal muscular atrophy, autosomal dominant (OMIM:181405)
- TRPV6: hyperparathyroidism, transient neonatal (OMIM:618188, 3/6)
- TSEN15: Pontocerebellar hypoplasia type 2 (ORPHA:2524, frequent)
- TSEN2 (tRNA splicing endonuclease subunit 2): Pontocerebellar hypoplasia type 2 (ORPHA:2524, frequent)
- TSEN34: Pontocerebellar hypoplasia type 2 (ORPHA:2524, frequent)
- TSEN54 (tRNA splicing endonuclease subunit 54): Pontocerebellar hypoplasia type 2 (ORPHA:2524, frequent)
- TSHB: isolated thyroid-stimulating hormone deficiency (OMIM:275100, 1/3)
- TSHR: familial hyperthyroidism due to mutations in TSH receptor (OMIM:609152); Familial gestational hyperthyroidism (ORPHA:99819, frequent); Familial hyperthyroidism due to mutations in TSH receptor (ORPHA:424, frequent)
- TSPAN12: Familial exudative vitreoretinopathy (ORPHA:891, occasional)
- TSPOAP1: Autosomal recessive dopa-responsive dystonia (ORPHA:101150, frequent)
- TTN: early-onset myopathy with fatal cardiomyopathy (OMIM:611705, 5/5); Autosomal recessive centronuclear myopathy (ORPHA:169186, frequent)
- TUBA1A: lissencephaly due to TUBA1A mutation (OMIM:611603)
- TUBA4A: congenital myopathy 26 (OMIM:621225, 2/2)
- TUBB (tubulin beta class I): skin creases, congenital symmetric circumferential, 1 (OMIM:156610)
- TUBB2B: complex cortical dysplasia with other brain malformations 7 (OMIM:610031, 4/4)
- TUBB4A: leukodystrophy, hypomyelinating, 6 (OMIM:612438, 7/11)
- TUBB4B: Leber congenital amaurosis (ORPHA:65, occasional)
- TUBG1 (tubulin gamma 1): 15q11.2 microdeletion syndrome (ORPHA:261183, frequent)
- TULP1: Leber congenital amaurosis (ORPHA:65, occasional)
- UBA2: ACCES syndrome (OMIM:619959, 1/1)
- UBAP2L: neurodevelopmental disorder with impaired language, behavioral abnormalities, and dysmorphic facies (OMIM:620494, 6/6)
- UBE3A: Angelman syndrome (OMIM:105830, 27/27)
- UBE3B (ubiquitin protein ligase E3B): oculocerebrofacial syndrome, Kaufman type (OMIM:244450, 4/4)
- UBE3C: neurodevelopmental disorder with absent speech and movement and behavioral abnormalities (OMIM:620270, 3/3)
- UBR5: neurodevelopmental disorder with speech delay and behavioral abnormalities (OMIM:621372, 5/5)
- UNC13A: neurodevelopmental disorder with speech delay, movement abnormalities, and seizures (OMIM:621456, 11/11); neurodevelopmental disorder with hypotonia, epilepsy, and absent speech (OMIM:621455, 1/1)
- UPB1: beta-ureidopropionase deficiency (OMIM:613161, 1/4)
- UQCRFS1: mitochondrial complex III deficiency, nuclear type 10 (OMIM:618775, 1/1)
- USH1C: Usher syndrome type 1B (OMIM:276900); Usher syndrome type 1 (ORPHA:231169, frequent)
- USH1G: Usher syndrome type 1 (ORPHA:231169, frequent)
- USP45: Leber congenital amaurosis (ORPHA:65, occasional)
- VAMP1: myasthenic syndrome, congenital, 25, presynaptic (OMIM:618323, 1/1)
- VARS1: neurodevelopmental disorder with microcephaly, seizures, and cortical atrophy (OMIM:617802, 2/2)
- VDR: vitamin D-dependent rickets, type 2A (OMIM:277440)
- VMA21 (vacuolar ATPase assembly factor VMA21): X-linked myopathy with excessive autophagy (OMIM:310440, occasional)
- VPS13B (vacuolar protein sorting 13 homolog B): Cohen syndrome (OMIM:216550)
- VPS13D: autosomal recessive cerebellar ataxia-saccadic intrusion syndrome (OMIM:607317, 3/12)
- VPS33A: mucopolysaccharidosis-plus syndrome (OMIM:617303, 5/5)
- VPS41: spinocerebellar ataxia, autosomal recessive 29 (OMIM:619389, 8/9)
- VPS4A: cerebellar hypoplasia-intellectual disability-congenital microcephaly-dystonia-anemia-growth retardation syndrome (OMIM:619273, 5/5)
- VRK1: neuronopathy, distal hereditary motor, autosomal recessive 10 (OMIM:620542, 2/2); Pontocerebellar hypoplasia type 1 (ORPHA:2254, very frequent); pontocerebellar hypoplasia type 1A (OMIM:607596, 1/2)
- WAC: Facial dysmorphism-developmental delay-behavioral abnormalities syndrome due to WAC point mutation (ORPHA:466950, very frequent); Facial dysmorphism-developmental delay-behavioral abnormalities syndrome due to 10p11.21p12.31 microdeletion (ORPHA:284169, very frequent)
- WBP4: NEURODEVELOPMENTAL DISORDER WITH HYPOTONIA, FEEDING DIFFICULTIES, FACIAL DYSMORPHISM, AND BRAIN ABNORMALITIES (OMIM:620852, 8/8)
- WDR4: Galloway-Mowat syndrome 6 (OMIM:618347, 1/1)
- WDR62: microcephaly 2, primary, autosomal recessive, with or without cortical malformations (OMIM:604317, 1/9)
- WDR73: CAMOS syndrome (ORPHA:83472, very frequent)
- WWOX: Autosomal recessive cerebellar ataxia-epilepsy-intellectual disability syndrome due to WWOX deficiency (ORPHA:284282, very frequent)
- YARS2 (tyrosyl-tRNA synthetase 2): myopathy, lactic acidosis, and sideroblastic anemia 2 (OMIM:613561, 1/3)
- YME1L1: optic atrophy 11 (OMIM:617302, 4/4)
- YWHAZ: Popov-Chang syndrome (OMIM:618428, 3/3)
- YY1: Gabriele de Vries syndrome (OMIM:617557, 10/10)
- ZBTB24 (zinc finger and BTB domain containing 24): immunodeficiency-centromeric instability-facial anomalies syndrome 2 (OMIM:614069, 4/5)
- ZBTB7A: macrocephaly, neurodevelopmental delay, lymphoid hyperplasia, and persistent fetal hemoglobin (OMIM:619769, 9/11)
- ZEB2: Mowat-Wilson syndrome (OMIM:235730)
- ZIC1: Isolated Dandy-Walker malformation (ORPHA:217, occasional)
- ZIC4: Isolated Dandy-Walker malformation (ORPHA:217, occasional)
- ZMIZ1: neurodevelopmental disorder with dysmorphic facies and distal skeletal anomalies (OMIM:618659, 12/16)
- ZMYM3: intellectual developmental disorder, X-linked 112 (OMIM:301111, 18/26)
- ZMYND11: intellectual developmental disorder, autosomal dominant 30, with speech delay and behavioral abnormalities (OMIM:616083, 5/5)
- ZNF408: Familial exudative vitreoretinopathy (ORPHA:891, occasional)
- ZNF462: Weiss-Kruszka Syndrome (ORPHA:502430, frequent)
- ZNF592: CAMOS syndrome (ORPHA:83472, very frequent)
- ZNF711: intellectual developmental disorder, X-linked 97 (OMIM:300803, 4/11)
- ZRSR2: orofaciodigital syndrome 21 (OMIM:301132, 1/2)
- ZSCAN10: otofacial neurodevelopmental syndrome (OMIM:620910, 7/7)
- ZSWIM6: neurodevelopmental disorder with movement abnormalities, abnormal gait, and autistic features (OMIM:617865, 7/7)

Genes in whose patients this phenotype was looked for and not seen (16):
- DNAJB4 (DnaJ heat shock protein family (Hsp40) member B4): congenital myopathy 21 with early respiratory failure (OMIM:620326, 0/4)
- ROR1 (ROR family WNT receptor 1): hearing loss, autosomal recessive 108 (OMIM:617654, 0/2)
- GINS3 (GINS complex subunit 3): Meier-Gorlin syndrome 9 (OMIM:621512, 0/7)
- EMILIN1 (elastin microfibril interfacer 1): arterial tortuosity-bone fragility syndrome (OMIM:620908, 0/4)
- CSTF2 (cleavage stimulation factor subunit 2): X-Linked Intellectual Developmental Disorder 113 (OMIM:301116, 0/3)
- RNU5B-1 : neurodevelopmental disorder with seizures and joint laxity (OMIM:621302, 0/1)
- PLS1 (plastin 1): hearing loss, autosomal dominant 76 (OMIM:618787, 0/4)
- ADGRG1 : complex cortical dysplasia with other brain malformations 14B (OMIM:615752, 0/5)
- BNIP1 (BCL2 interacting protein 1): spondyloepiphyseal dysplasia, Holling type (OMIM:621345, 0/1)
- IFT140 : Cranioectodermal dysplasia 5 (OMIM:621180, 0/1)
- MEGF10 : congenital myopathy 10B (OMIM:620249, 0/2)
- UNC13A : intellectual developmental disorder with seizures and dysmorphic facies (OMIM:621457, 0/1)
- TSPOAP1 : dystonia 22, adult-onset (OMIM:620456, 0/3)
- PPP2R5C : Houge-Janssens syndrome 4 (OMIM:621185, 0/5)
- NBN (nibrin): Nijmegen breakage syndrome (OMIM:251260, 0/2)
- SCO2 : myopia 6 (OMIM:608908, 0/4)

Phenotype: Motor delay
A type of Developmental delay characterized by a delay in acquiring motor skills.
Identifier: HP:0001270
Synonyms: Delay in development of motor milestones; Delay in motor development; Delayed development of motor milestones; Delayed early motor milestones; Delayed motor development; Delayed motor milestones
Parent terms: is a Neurodevelopmental delay
Child terms with annotated genes: Delayed gross motor development (550); Delayed fine motor development (66); Persistent head lag (37)
